Disease: glucocorticoid deficiency 5
Species: Danio rerio
Database: Alliance of Genome Resources disease annotations
Description: A familial glucocorticoid deficiency that has material basis in homozygous mutation in the TXNRD2 gene on chromosome 22q11.
Identifier: DOID:0061244
Synonyms: GCCD5; TXNRD2-related condition
Parent terms: is a autosomal recessive disease; is a familial glucocorticoid deficiency; is a Adrenal Insufficiency
Evidence codes: IEA electronic annotation

Associated genes (1):
- txnrd2.2 (thioredoxin reductase 2, tandem duplicate 2): implicated via orthology, IEA based on TXNRD2 (Hsa)
